Organism: Homo sapiens
Source: Harmonizome dataset PFOCR Pathway Figure Associations 2024
Set type: pathway
Association: protein-pathway associations extracted from figures in published literature
Measurement: association by literature curation

Genes (8):
CD40 HAP1 RELB TAB2 TAB3 TNF TRAF2 TRAF3

Gene list: PMC3236328__F1
Main NFKB-activating pathways (Pathway Figure Optical Character Recognition, )
Study: PMC3236328
Link: https://pfocr.wikipathways.org/figures/PMC3236328__F1.html
